RpoS iModulon
Escherichia coli K-12 MG1655, iModulonDB, dataset precise278

Regulator: RpoS
Function: General stress response
Category: Stress Response
Overlap with the known regulon: precision 37%, recall 13%
Method: independent component analysis of an RNA expression compendium
Expression variance explained: 0.49%

Member genes:
- treA (b1197): periplasmic trehalase [Carbohydrate transport and metabolism]
- otsA (b1896): trehalose-6-phosphate synthase [Carbohydrate transport and metabolism]
- rclA (b0304): putative pyridine nucleotide-disulfide oxidoreductase RclA [Energy production and conversion]
- yahK (b0325): aldehyde reductase, NADPH-dependent [Function unknown]
- yahO (b0329): DUF1471 domain-containing protein YahO [Function unknown]
- psiF (b0384): PsiF family protein [Function unknown]
- ybaY (b0453): PF09619 family lipoprotein YbaY [Function unknown]
- ybaA (b0456): DUF1428 domain-containing protein YbaA [Function unknown]
- ybdK (b0581): carboxylate-amine ligase [Nucleotide transport and metabolism]
- ybeL (b0643): DUF1451 domain-containing protein YbeL [Translation, ribosomal structure and biogenesis]
- ybgA (b0707): DUF1722 domain-containing protein YbgA [Function unknown]
- ybgS (b0753): PF13985 family protein YbgS [Function unknown]
- ybhN (b0788): conserved inner membrane protein YbhN [Function unknown]
- clsB (b0789): cardiolipin synthase B [Lipid transport and metabolism]
- ybhP (b0790): endonuclease/exonuclease/phosphatase domain-containing protein YbhP [Replication, recombination and repair]
- ybiO (b0808): moderate conductance mechanosensitive channel [Cell wall/membrane/envelope biogenesis]
- yliI (b0837): aldose sugar dehydrogenase YliI [Carbohydrate transport and metabolism]
- poxB (b0871): pyruvate oxidase [Energy production and conversion]
- ycaC (b0897): putative hydrolase [Secondary metabolites biosynthesis, transport, and catabolism]
- ycaP (b0906): DUF421 domain-containing protein YcaP [Function unknown]
- yccJ (b1003): PF13993 family protein YccJ [Function unknown]
- wrbA (b1004): NAD(P)H:quinone oxidoreductase [Function unknown]
- msyB (b1051): acidic protein that suppresses heat sensitivity of a secY mutant [Function unknown]
- ycgX (b1161): uncharacterized protein YcgX [Function unknown]
- ycgB (b1188): PF04293 family protein YcgB [Function unknown]
- ymgE (b1195): PF04226 family protein YmgE [Function unknown]
- yciF (b1258): DUF892 domain-containing protein YciF [Function unknown]
- pdeR (b1285): cyclic di-GMP phosphodiesterase PdeR [Signal transduction mechanisms]
- dgcM (b1341): diguanylate cyclase DgcM [Signal transduction mechanisms]
- ydcK (b1428): putative enzyme YdcK [Function unknown]
- ydcS (b1440): putative ABC transporter periplasmic binding protein/polyhydroxybutyrate synthase [Inorganic ion transport and metabolism]
- curA (b1449): NADPH-dependent curcumin/dihydrocurcumin reductase [Function unknown]
- mcbR (b1450): DNA-binding transcriptional dual regulator McbR [Transcription]
- yncG (b1454): putative glutathione S-transferase YncG [Post-translational modification, protein turnover,and chaperones]
- yddH (b1462): flavin reductase-like protein YddH [Function unknown]
- adhP (b1478): ethanol dehydrogenase/alcohol dehydrogenase [Energy production and conversion]
- osmC (b1482): osmotically inducible peroxiredoxin [Post-translational modification, protein turnover,and chaperones]
- tam (b1519): trans-aconitate 2-methyltransferase [Translation, ribosomal structure and biogenesis]
- ydeI (b1536): BOF family protein YdeI [Function unknown]
- sodC (b1646): superoxide dismutase (Cu-Zn) [Inorganic ion transport and metabolism]
- ydhS (b1668): FAD/NAD(P) binding domain-containing protein YdhS [Function unknown]
- ldtE (b1678): L,D-transpeptidase LdtE [Cell wall/membrane/envelope biogenesis]
- ydiZ (b1724): protein YdiZ [Function unknown]
- yniA (b1725): putative kinase YniA [Carbohydrate transport and metabolism]
- katE (b1732): catalase II [Inorganic ion transport and metabolism]
- osmE (b1739): osmotically-inducible lipoprotein OsmE [Cell wall/membrane/envelope biogenesis]
- yeaG (b1783): protein kinase YeaG [Signal transduction mechanisms]
- yeaH (b1784): DUF444 domain-containing protein YeaH [Function unknown]
- yeaQ (b1795): PF04226 family protein YeaQ [Function unknown]
- yebV (b1836): protein YebV [Function unknown]
- yebF (b1847): secreted protein YebF [Function unknown]
- otsB (b1897): trehalose-6-phosphate phosphatase [Carbohydrate transport and metabolism]
- amyA (b1927): alpha-amylase [Carbohydrate transport and metabolism]
- yodD (b1953): stress-induced protein [Function unknown]
- yedP (b1955): putative mannosyl-3-phosphoglycerate phosphatase [Function unknown]
- yegP (b2080): DUF1508 domain-containing protein YegP [Function unknown]
- yegS (b2086): lipid kinase [Nucleotide transport and metabolism]
- fbaB (b2097): fructose-bisphosphate aldolase class I [Nucleotide transport and metabolism]
- yehE (b2112): DUF2574 domain-containing protein YehE [Function unknown]
- mlrA (b2127): DNA-binding transcriptional activator MlrA [Transcription]
- yehW (b2128): glycine betaine ABC transporter membrane subunit YehW [Inorganic ion transport and metabolism]
- yehX (b2129): glycine betaine ABC transporter ATP binding subunit YehX [Inorganic ion transport and metabolism]
- yehY (b2130): glycine betaine ABC transporter membrane subunit YehY [Inorganic ion transport and metabolism]
- osmF (b2131): glycine betaine ABC transporter periplasmic binding protein OsmF [Cell wall/membrane/envelope biogenesis]
- yohF (b2137): putative oxidoreductase with NAD(P)-binding Rossmann-fold domain [Lipid transport and metabolism]
- elaB (b2266): tail anchored inner membrane protein [Function unknown]
- yfcG (b2302): disulfide reductase [Post-translational modification, protein turnover,and chaperones]
- yfdC (b2347): inner membrane protein YfdC [Inorganic ion transport and metabolism]
- talA (b2464): transaldolase A [Nucleotide transport and metabolism]
- tktB (b2465): transketolase 2 [Carbohydrate transport and metabolism]
- csiE (b2535): stationary phase inducible protein CsiE [Transcription]
- yphA (b2543): putative inner membrane protein [Function unknown]
- yfiL (b2602): DUF2799 domain-containing lipoprotein YfiL [Function unknown]
- csiD (b2659): PF08943 family protein CsiD [Energy production and conversion]
- lhgO (b2660): L-2-hydroxyglutarate oxidase [Energy production and conversion]
- gabD (b2661): NADP(+)-dependent succinate-semialdehyde dehydrogenase [Energy production and conversion]
- gabT (b2662): 4-aminobutyrate aminotransferase GabT [Amino acid transport and metabolism]
- gabP (b2663): 4-aminobutyrate:H(+) symporter [Amino acid transport and metabolism]
- kbp (b2665): K(+) binding protein [Function unknown]
- ygaM (b2672): DUF883 domain-containing protein YgaM [Function unknown]
- ygdI (b2809): DUF903 domain-containing lipoprotein YgdI [Cell wall/membrane/envelope biogenesis]
- yghA (b3003): NADP(+)-dependent aldehyde reductase [Lipid transport and metabolism]
- ygiW (b3024): BOF family protein YgiW [Function unknown]
- patA (b3073): putrescine aminotransferase [Coenzyme transport and metabolism]
- yqjC (b3097): DUF1090 domain-containing protein YqjC [Function unknown]
- yqjD (b3098): ribosome- and membrane-associated DUF883 domain-containing protein YqjD [Function unknown]
- yqjE (b3099): conserved inner membrane protein YqjE [Function unknown]
- yqjK (b3100): conserved protein YqjK [Function unknown]
- yqjG (b3102): glutathionyl-hydroquinone reductase YqjG [Post-translational modification, protein turnover,and chaperones]
- yhbO (b3153): protein/nucleic acid deglycase 2 [Function unknown]
- yhcO (b3239): putative barnase inhibitor [Transcription]
- bfr (b3336): bacterioferritin [Inorganic ion transport and metabolism]
- fic (b3361): putative adenosine monophosphate--protein transferase Fic [Cell cycle control, cell division, chromosome partitioning]
- ggt (b3447): glutathione hydrolase proenzyme [Cell wall/membrane/envelope biogenesis]
- yhjG (b3524): AsmA family protein YhjG [Cell wall/membrane/envelope biogenesis]
- yhjY (b3548): conserved protein YhjY [Cell motility]
- yiaG (b3555): putative DNA-binding transcriptional regulator YiaG [Transcription]
- aldB (b3588): aldehyde dehydrogenase B [Energy production and conversion]
- ubiC (b4039): chorismate lyase [Coenzyme transport and metabolism]
- yjbJ (b4045): putative stress response protein [Function unknown]
- yjdN (b4107): conserved protein YjdN [Function unknown]
- blc (b4149): outer membrane lipoprotein Blc [Cell wall/membrane/envelope biogenesis]
- ahr (b4269): aldehyde reductase, NADPH-dependent [Energy production and conversion]
- yjiN (b4336): DUF445 domain-containing protein YjiN [Function unknown]
- osmY (b4376): periplasmic chaperone OsmY [Function unknown]
- ecnB (b4411): bacteriolytic entericidin B lipoprotein [Function unknown]
- ytjA (b4568): DUF1328 domain-containing protein YtjA [Function unknown]
